Organism: Homo sapiens
Source: miEAA, miRWalk GO mature

microRNAs (169):
hsa-miR-194-5p, hsa-miR-147a, hsa-miR-30c-5p, hsa-miR-21-5p, hsa-miR-27a-3p, hsa-miR-222-3p, hsa-miR-100-5p, hsa-miR-30a-3p, hsa-miR-484, hsa-miR-296-3p, hsa-miR-93-3p, hsa-let-7c-5p, hsa-miR-1180-3p, hsa-miR-30c-2-3p, hsa-miR-335-5p, hsa-miR-19b-3p, hsa-miR-361-5p, hsa-miR-520g-3p, hsa-miR-217-5p, hsa-miR-133a-3p, hsa-miR-34c-5p, hsa-miR-19a-3p, hsa-miR-106a-5p, hsa-miR-29b-3p, hsa-miR-26a-2-3p,
hsa-miR-18a-5p, hsa-miR-199a-5p, hsa-miR-98-5p, hsa-miR-34b-3p, hsa-miR-200c-3p, hsa-miR-373-3p, hsa-miR-615-3p, hsa-miR-99a-5p, hsa-let-7b-5p, hsa-miR-630, hsa-miR-145-5p, hsa-miR-205-5p, hsa-miR-374b-5p, hsa-let-7e-5p, hsa-miR-16-5p, hsa-miR-135a-5p, hsa-miR-9-3p, hsa-miR-200a-3p, hsa-miR-200b-3p, hsa-miR-7-5p, hsa-miR-363-3p, hsa-miR-204-5p, hsa-miR-126-3p, hsa-miR-215-5p, hsa-miR-130a-3p,
hsa-miR-195-5p, hsa-miR-26a-5p, hsa-miR-192-5p, hsa-miR-1-3p, hsa-miR-148b-3p, hsa-miR-504-5p, hsa-miR-27b-3p, hsa-miR-196b-5p, hsa-miR-505-3p, hsa-miR-92a-3p, hsa-miR-149-5p, hsa-miR-142-3p, hsa-miR-545-3p, hsa-miR-34b-5p, hsa-miR-345-5p, hsa-miR-130b-3p, hsa-miR-500a-3p, hsa-miR-302d-3p, hsa-miR-196a-5p, hsa-miR-30a-5p, hsa-miR-33a-5p, hsa-miR-32-5p, hsa-miR-107, hsa-miR-542-5p, hsa-miR-760,
hsa-miR-497-5p, hsa-miR-9-5p, hsa-miR-125a-5p, hsa-miR-185-5p, hsa-miR-877-3p, hsa-miR-20a-5p, hsa-miR-26b-5p, hsa-miR-17-5p, hsa-miR-155-5p, hsa-miR-542-3p, hsa-miR-10b-5p, hsa-miR-744-5p, hsa-miR-193a-3p, hsa-miR-221-3p, hsa-miR-320a-3p, hsa-miR-93-5p, hsa-miR-148a-3p, hsa-miR-424-5p, hsa-miR-139-5p, hsa-miR-372-3p, hsa-miR-25-3p, hsa-miR-376c-3p, hsa-miR-128-3p, hsa-let-7f-5p, hsa-miR-208a-3p,
hsa-miR-375-3p, hsa-miR-210-3p, hsa-miR-15b-5p, hsa-miR-218-5p, hsa-miR-143-3p, hsa-miR-144-3p, hsa-miR-520h, hsa-miR-20b-5p, hsa-miR-132-3p, hsa-miR-302b-3p, hsa-miR-877-5p, hsa-miR-330-3p, hsa-miR-101-3p, hsa-miR-152-3p, hsa-miR-224-5p, hsa-let-7a-5p, hsa-miR-138-5p, hsa-miR-203a-3p, hsa-miR-129-5p, hsa-miR-425-3p, hsa-let-7d-5p, hsa-miR-181a-5p, hsa-miR-23b-3p, hsa-miR-339-5p, hsa-miR-376a-3p,
hsa-miR-383-5p, hsa-miR-103a-3p, hsa-miR-29a-3p, hsa-miR-503-5p, hsa-miR-122-5p, hsa-miR-146a-5p, hsa-miR-29c-3p, hsa-miR-135b-5p, hsa-miR-326, hsa-miR-22-3p, hsa-miR-146b-3p, hsa-miR-181b-5p, hsa-miR-301b-3p, hsa-miR-19b-1-5p, hsa-miR-324-3p, hsa-miR-24-3p, hsa-miR-455-3p, hsa-miR-106b-5p, hsa-miR-223-3p, hsa-miR-1226-3p, hsa-miR-125b-5p, hsa-miR-96-5p, hsa-miR-449a, hsa-miR-30b-5p, hsa-miR-378a-3p,
hsa-miR-134-5p, hsa-miR-186-5p, hsa-miR-124-3p, hsa-miR-31-5p, hsa-miR-34a-5p, hsa-miR-193b-3p, hsa-miR-182-5p, hsa-miR-150-5p, hsa-miR-15a-5p, hsa-miR-342-5p, hsa-miR-10a-5p, hsa-miR-183-5p, hsa-miR-324-5p, hsa-miR-633, hsa-miR-625-5p, hsa-miR-769-5p, hsa-miR-153-3p, hsa-miR-140-5p, hsa-miR-133b

microRNA set: GO0030335 positive regulation of cell migration
